# Mouse Motor Cortex-cluster-Grp+ Layer 6 Glutamatergic Neuron, Corticothalamic-Projecting

Organism: Mus musculus
Source: Enrichr library Azimuth 2023
Set type: marker genes of a cell type
Resource: https://azimuth.hubmapconsortium.org/

Genes (9):
- Chgb (chromogranin B)
- Garnl3 (GTPase activating RANGAP domain-like 3)
- Grp (gastrin releasing peptide)
- Hs3st4 (heparan sulfate (glucosamine) 3-O-sulfotransferase 4)
- Kctd16 (potassium channel tetramerisation domain containing 16)
- Meis2 (Meis homeobox 2)
- Ntm (neurotrimin)
- Plcxd3 (phosphatidylinositol-specific phospholipase C, X domain containing 3)
- Tox (thymocyte selection-associated high mobility group box)
